Organism: Homo sapiens
Source: Enrichr library GO Biological Process 2026
Set type: genes annotated to a Gene Ontology biological process
Resource: http://www.geneontology.org/

Genes (30):
- ACADL (acyl-CoA dehydrogenase long chain)
- ACADVL (acyl-CoA dehydrogenase very long chain)
- ANGPTL4 (angiopoietin like 4)
- APOC1 (apolipoprotein C1)
- APOC3 (apolipoprotein C3)
- APPL2 (adaptor protein, phosphotyrosine interacting with PH domain and leucine zipper 2)
- BRCA1 (BRCA1 DNA repair associated)
- CEACAM1 (CEA cell adhesion molecule 1)
- COP1 (COP1 E3 ubiquitin ligase)
- DCAF5 (DDB1 and CUL4 associated factor 5)
- ERLIN1 (ER lipid raft associated 1)
- ERLIN2 (ER lipid raft associated 2)
- INS (insulin)
- KIF12 (kinesin family member 12)
- KLHL25 (kelch like family member 25)
- NCOR1 (nuclear receptor corepressor 1)
- SIRT4 (sirtuin 4)
- SLC22A13 (solute carrier family 22 member 13)
- SOX9 (SRY-box transcription factor 9)
- TRIB3 (tribbles pseudokinase 3)
- UBR4 (ubiquitin protein ligase E3 component n-recognin 4)
- UGT1A1 (UDP glucuronosyltransferase family 1 member A1)
- UGT1A10 (UDP glucuronosyltransferase family 1 member A10)
- UGT1A3 (UDP glucuronosyltransferase family 1 member A3)
- UGT1A4 (UDP glucuronosyltransferase family 1 member A4)
- UGT1A6 (UDP glucuronosyltransferase family 1 member A6)
- UGT1A7 (UDP glucuronosyltransferase family 1 member A7)
- UGT1A8 (UDP glucuronosyltransferase family 1 member A8)
- UGT1A9 (UDP glucuronosyltransferase family 1 member A9)
- WDTC1 (WD and tetratricopeptide repeats 1)

Set: Negative Regulation of Fatty Acid Metabolic Process (GO:0045922)
